GO term: vesicle transport along microtubule
Species: Arabidopsis thaliana
Database: Gene Ontology annotations
Description: The directed movement of a vesicle along a microtubule, mediated by motor proteins. This process begins with the attachment of a vesicle to a microtubule, and ends when the vesicle reaches its final destination.
Identifier: GO:0047496
Synonyms: microtubule-based vesicle localization
Parent terms: is a organelle transport along microtubule; is a vesicle cytoskeletal trafficking
Aspect: biological process
Evidence codes: TAS traceable author statement

Genes annotated directly (1):
- AT4G14330 (P-loop containing nucleoside triphosphate hydrolases superfamily protein): involved in, TAS PMID:11701879
